Organism: Mus musculus
Source: Gene Ontology annotations
Aspect: molecular function
Evidence codes: IBA biological aspect of ancestor; IEA electronic annotation; ISO sequence orthology; ISS sequence or structural similarity

Genes annotated directly (2):
- Pon3 (paraoxonase 3): enables, IEA
- Pon1 (paraoxonase 1): enables, IEA; ISS; IBA; ISO

GO term: aryldialkylphosphatase activity
Catalysis of the reaction: aryl dialkyl phosphate + H2O = dialkyl phosphate + an aryl alcohol.
Identifier: GO:0004063
Synonyms: aryltriphosphate dialkylphosphohydrolase activity
Parent terms: is a phosphoric triester hydrolase activity
